Set: Hydrolethalus syndrome
Species: Homo sapiens
Database: Enrichr library Rare Diseases AutoRIF Gene Lists
Set type: genes associated with a disease
Resource: https://amp.pharm.mssm.edu/geneshot/

Genes (18):
- KIAA0586 (KIAA0586)
- KIF7 (kinesin family member 7)
- EVC2 (EvC ciliary complex subunit 2)
- GLI3 (GLI family zinc finger 3)
- CEP290 (centrosomal protein 290)
- SHH (sonic hedgehog signaling molecule)
- CILK1 (ciliogenesis associated kinase 1)
- BBS4 (Bardet-Biedl syndrome 4)
- AHI1 (Abelson helper integration site 1)
- DDX25 (DEAD-box helicase 25)
- PKHD1 (PKHD1 ciliary IPT domain containing fibrocystin/polyductin)
- BBS2 (Bardet-Biedl syndrome 2)
- PKNOX2 (PBX/knotted 1 homeobox 2)
- TF (transferrin)
- MKS1 (MKS transition zone complex subunit 1)
- EVC (EvC ciliary complex subunit 1)
- MAP2 (microtubule associated protein 2)
- HYLS1 (HYLS1 centriolar and ciliogenesis associated)
